Set: PMC6400843-Table 5.xls-C FOXM1 Correlated genes-Ensembl ID FOXM1
Species: Homo sapiens
Database: Enrichr library Rummagene transcription factors
Study: PMC6400843
Set type: gene sets mined from supplementary tables of open-access papers
Resource: https://rummagene.com/

Genes (1388):
A2M AANAT ABCA4 ABCE1 ABCF2 ABCF2-H2BK1 ABHD11 ABHD17B ABITRAM ACOT7 ACSM4 ACSS2 ACSS3 ACTL6A ACVRL1 ADGRA2 ADGRD1 ADGRE2 ADGRE5 ADIPOR2 ADRB1 AFAP1 AFMID AGAP3 AGBL1
AGO2 AGR2 AHCY AIFM3 AIMP2 AKAP3 AKNAD1 AKR1A1 ALDOA ALG1 ALG10 ALG10B ALG1L2 ALG3 ALYREF AMMECR1 ANKK1 ANKRD6 ANLN ANO10 ANO2 ANO7 ANO9 ANP32B ANXA1
ANXA6 ANXA8 ANXA8L1 AP3S1 APOBEC1 APOBEC3B APOBEC3D APOBEC3F APOBEC3G APOBEC3H ARFIP2 ARHGAP11A ARHGEF40 ARL15 ARL4A ARL6IP6 ARL9 ARMC10 ARMCX1 ARRB1 ASB17 ASCC1 ASF1B ASPH ASPM
ATAD2 ATAD3A ATAD3B ATAD3C ATAD5 ATIC ATL2 ATN1 ATOH1 ATP2C2 ATXN2L AUNIP AURKA AURKB AVL9 B3GNT5 B3GNT6 B3GNT7 B4GALNT2 B4GALNT3 B4GALT2 B4GALT5 BCAR3 BCAS1 BCKDHB
BCL2L12 BECN2 BEND3 BEND4 BEST2 BET1L BFSP1 BHMT2 BIRC5 BLM BMAL2 BMERB1 BMS1 BOC BOLL BOP1 BORA BRCA1 BRCA2 BRINP3 BRIP1 BRIX1 BSX BUB1 BUB1B
BUD23 BYSL BZW1 BZW2 C1RL C9 CABLES2 CACNA1F CAD CALML3 CALR CAMK1 CANT1 CAPNS2 CARMIL1 CARS1 CASK CASP2 CBX2 CBX3 CCDC150 CCDC174 CCDC18 CCDC192 CCDC34
CCDC60 CCDC77 CCDC83 CCL24 CCM2L CCNA2 CCNB1 CCNB2 CCND1 CCND2 CCNE2 CCNF CCNJL CCT2 CCT4 CCT5 CCT6A CCT8 CD81 CD9 CDC20 CDC25A CDC25B CDC25C CDC45
CDC6 CDC7 CDCA2 CDCA3 CDCA4 CDCA5 CDCA7L CDCA8 CDCP1 CDH7 CDK1 CDK16 CDK2 CDK6 CDKN3 CDT1 CDX1 CDX2 CELSR1 CENPA CENPE CENPF CENPH CENPI CENPK
CENPL CENPN CENPO CENPU CENPW CEP55 CEP68 CEP85 CERS4 CGB1 CGB2 CGB3 CGB5 CGB7 CGB8 CHAF1A CHAF1B CHCHD2 CHCHD2P9 CHCHD3 CHD4 CHEK1 CHEK2 CHRD CHRM1
CHST10 CHST5 CHST6 CIB4 CIP2A CIT CKAP2 CKAP2L CKAP4 CKAP5 CKS1B CKS2 CLCA1 CLDN12 CLDN3 CLDN7 CLEC2D CLRN3 CLSPN CMAS CMIP CMSS1 CMTM6 CMTM7 CNTN4
CNTNAP2 COA7 COG4 COL16A1 COL7A1 COLGALT1 COPB2 COPG1 COPS7A COQ2 CPAP CPNE1 CPQ CPSF3 CPSF4L CRACR2A CREB3L1 CSE1L CSNK2A2 CSTF2 CTIF CTNNBIP1 CTPS1 CTSF CUL1
CYB561D2 CYC1 CYCS CYP2A13 CYP2A6 CYP2A7 DARS2 DAZ1 DAZ2 DAZ3 DAZ4 DAZAP1 DAZL DBF4 DCAF13 DCLK2 DCLRE1B DCP1B DDIAS DDIT4 DDOST DDX10 DDX11 DDX11L8 DDX12P
DDX27 DEPDC1 DERA DERL1 DHFR DHFR2 DHODH DHX15 DHX32 DIAPH3 DISP1 DKC1 DLG5 DLGAP5 DLK2 DMC1 DNA2 DNAAF5 DNAJA3 DNAJB11 DNAJB6 DNAJC2 DNAJC9 DNPEP DOLPP1
DONSON DOP1A DPH2 DPM1 DPP9 DRC9 DROSHA DRP2 DSC3 DSCC1 DSN1 DTL DTX2 DTYMK DYRK4 E2F1 E2F2 E2F4 E2F7 E2F8 EARS2 EBNA1BP2 EBP ECT2 EFL1
EFTUD2 EGFR EHF EID1 EIF2A EIF2AK1 EIF2S2 EIF3B EIF3H EIF3I EIF3M EIF4A3 EIF4G1 EIF4H EIF5A EIF5AL1 ELOC EMC8 EMCN EMD EME1 EMG1 EMP2 ENO1 ENTPD6
ENY2 EPHB4 ERC1 ERCC6L ERFE ERGIC1 ERGIC2 ERGIC3 ERP44 ESCO2 ESPL1 ESRP1 ESRP2 ESX1 ESYT2 ETV6 EXO1 EXOSC2 EYA2 EZH2 FAF1 FAM110A FAM114A1 FAM114A2 FAM181A
FAM221B FAM3D FAM8A1 FANCA FANCB FANCD2 FANCE FANCI FAR2 FASTKD4 FAT2 FBXL14 FBXO24 FBXO43 FBXO45 FBXO5 FBXW5 FCGBP FEN1 FFAR2 FFAR4 FGF9 FGFR1 FHIP1A FIGNL1
FIP1L1 FKBP4 FMOD FOLH1 FOLH1B FOXJ3 FOXK2 FOXM1 FRYL FSCN1 FTH1P19 FTHL17 FTSJ1 FZD8 FZD9 GABBR2 GALK1 GALK2 GALNT12 GALNT3 GALNT7 GALNT9 GALNTL6 GANAB GAPDH
GAR1 GARS1 GART GCM2 GCSH GDE1 GGCT GGH GID8 GINS1 GINS2 GINS3 GINS4 GJA8 GJB3 GLI1 GLRB GMDS GMPPB GMPS GNA15 GNE GNG7 GNL2 GNL3
GNPNAT1 GOT2 GP9 GPN1 GPR37 GPR87 GPRC5C GPSM2 GRHL2 GRK2 GRM6 GRPEL1 GRPEL2 GRXCR2 GSDMA GSPT1 GSS GSTM1 GSTM5 GTF2F2 GTF3C2 GTSE1 GUCA2A GUCY2D H2AC4
H2AC8 H2AX H2AZ1 H2BC10 H2BC11 H2BC13 H2BC21 H2BC4 H2BC5 H2BC6 H2BC7 H2BC8 HASPIN HAT1 HCAR2 HCAR3 HDGF HELLS HENMT1 HES2 HGH1 HHIPL2 HID1 HJURP HK1
HM13 HMBS HMG20B HMGB2 HMGB3 HMGN1 HMMR HNRNPA2B1 HNRNPAB HORMAD1 HOXB13 HPCAL1 HPDL HPN HRC HRH1 HROB HS3ST3A1 HSDL2 HSF1 HSF2BP HSP90AB1 HSP90AB3P HSPA2 HSPD1
HSPE1 HTATIP2 HYAL3 IARS1 ICAM5 ID4 IDH2 IER5 IFRD2 IFT140 IGF2BP2 IGFALS IGFBP7 IL31RA IL36RN IL4R INCENP ING4 INMT INTS1 INTS13 INTS14 IQANK1 IQCM IQGAP3
IRAK1 IRF6 IRS2 IRX3 ISCU ITFG2 ITGA3 ITGB4 ITLN1 ITLN2 ITPR3 IZUMO1R IZUMO2 JAGN1 JAM3 JAZF1 JPH1 JPT2 JSRP1 KARS1 KATNB1 KCMF1 KCNJ12 KCNJ18 KCNK18
KCTD5 KDELR1 KDELR2 KDELR3 KDM5A KIAA0319L KIF11 KIF14 KIF15 KIF18A KIF18B KIF19 KIF20A KIF20B KIF22 KIF23 KIF24 KIF2C KIF4A KIF4B KIFC1 KISS1 KLHL32 KLK12 KLK15
KMT5A KNL1 KNSTRN KNTC1 KPNA2 KRT18 KRT20 KRT5 KRT6A KRT6B KRT6C KRT74 KRTAP4-1 KYAT1 LAMA1 LAS1L LDHA LGALS4 LHB LHFPL7 LIG1 LIN9 LIX1L LMNB1 LMNB2
LPAR5 LPCAT3 LPIN2 LRCH2 LRPPRC LRR1 LRRC26 LRRC31 LRRC59 LRRIQ4 LSG1 LSM4 LSM5 LTBR LYPD8 MAD2L1 MAF1 MAGOH MAGOHB MAN1C1 MANF MAP2K3 MAP3K12 MAPK6 MAPKAPK5
MASTL MAZ MB MCM10 MCM2 MCM4 MCM5 MCM6 MCM7 MCM8 MCTS1 MDH2 MEAK7 MED14 MED30 MED8 MEIS1 MELK MESP2 MET METAP1 METTL23 METTL4 MFSD2A MGME1
MGST1 MIA3 MIS18A MIX23 MKI67 MKRN1 MKRN4P MLF2 MMACHC MMS19 MMS22L MND1 MOCS1 MOCS3 MOGS MORC2 MRGBP MRM2 MRPL13 MRPL15 MRPL17 MRPL3 MRPL30 MRPL37 MRPL51
MRPS10 MRPS18A MRPS22 MRPS35 MRPS6 MRRF MRTO4 MS4A15 MSH2 MSH6 MT1X MT2A MTBP MTCH2 MTERF3 MTFR1 MTFR2 MTHFD1 MTHFD2 MTMR10 MUC2 MUTYH MXD3 MYADML2 MYBL2
MYCBP MYCL MYCLP1 MYL12A MYL12B MYO19 MYRFL MZT1 NAA15 NAA50 NAALADL1 NANS NAP1L3 NASP NAT10 NAV2 NCAPD2 NCAPD3 NCAPG NCAPG2 NCAPH NCBP1 NDC1 NDC80 NDE1
NDN NDRG2 NDUFA9 NECTIN1 NEDD4L NEIL3 NEK2 NEMP1 NEMP2 NFATC2IP NFE2L3 NIF3L1 NIPSNAP3A NIPSNAP3B NISCH NKIRAS2 NMD3 NOA1 NOB1 NOC2L NOM1 NONO NOP14 NOP2 NPFFR1
NPM1 NRAS NRDC NSD2 NSMCE3 NSUN2 NT5E NTF4 NUCLEOLIN NUDCD1 NUDT1 NUDT15 NUF2 NUP155 NUP188 NUP205 NUP37 NUP54 NUP62 NUP62CL NUP85 NUP93 NUSAP1 NUTF2 NVL
NXPE2 NXPE4 ODC1 ODF2 OIP5 OPRK1 OR4D10 OR4D6 OR4E1 OR51A7 OR6K2 ORC1 ORC5 ORC6 ORM1 ORM2 OSER1 OSTC OTUB2 OTUD7A OTX1 OTX2 PABPC1 PABPC3 PAICS
PAIP1 PARD3 PARP11 PARPBP PAXIP1 PBK PCLAF PCNA PCSK9 PDE1A PDF PDGFA PDHX PDIA3 PDIA4 PDIA5 PDIA6 PDPR PDXDC1 PDXDC2P PDXK PEBP1 PEDS1 PEDS1-UBE2V1 PEX5
PFKFB4 PGAM5 PHB2 PHF5A PHGDH PHKA1 PHRF1 PIF1 PIM3 PIMREG PITX2 PKD2 PKMYT1 PKP1 PKP2 PLEC PLEKHG3 PLEKHG6 PLGRKT PLK1 PLK4 PLOD3 PLP2 PLPP1 PLVAP
PLXNA1 PMAIP1 PMM2 PNMA8B POC1A POFUT1 POLA1 POLA2 POLD1 POLD2 POLE POLE2 POLE3 POLG POLQ PON1 POP1 POP7 POR POU6F1 PPAT PPCS PPIA PPIB PPIE
PPIL1 PPM1G PPP4R1 PRB1 PRB2 PRB3 PRB4 PRC1 PRELID1 PRELID3A PRH1 PRH2 PRICKLE3 PRIM1 PRIM2 PRKDC PRKG2 PRKN PRMT3 PRMT5 PRODH PROS1 PRPF4 PRPS2 PRPSAP1
PRR11 PSAT1 PSMA4 PSMA5 PSMA6 PSMA7 PSMB2 PSMC2 PSMC3 PSMC3IP PSMD14 PSMD2 PSMD3 PSMD7 PSMG1 PSMG3 PSRC1 PTBP1 PTCHD1 PTDSS1 PTMA PTPN2 PTPRE PTPRF PTTG1
PTTG2 PTTG3P PUF60 PUM3 PUS1 PUS7 PYCARD PYCR1 PYCR3 PYGL RAB11FIP2 RAB15 RAB22A RAB27A RAB2A RAB3D RABGGTB RACGAP1 RAD18 RAD21 RAD23A RAD51 RAD51AP1 RAD52 RAD54B
RAD54L RAE1 RAI2 RALY RAMP3 RAN RANBP1 RAP2B RARS1 RASD2 RBBP7 RBBP8 RBFOX1 RBL1 RCBTB2 RCC1 RCC2 RCCD1 RCE1 RCN1 RDH16 RDM1 RECQL4 REEP4 REG4
REP15 RFC2 RFC3 RFC4 RFC5 RFT1 RFTN2 RFWD3 RHBDF2 RHBDL3 RHCG RHNO1 RIBC2 RIOX2 RIPK4 RMDN2 RMI2 RNASEH1 RNASEH2A RNF114 RNF141 RNF148 RNF180 RNF26 RNF32
RNPS1 RPA3 RPL10L RPN1 RPN2 RPRD1B RRAD RRAGB RRM1 RRM2 RRP1 RSRC1 RUMY1 RUMY2 RUMY3 RUMY4 RUSF1 RUVBL1 RWDD1 RYK S100A16 S100A2 SAA4 SAAL1 SACK1H
SAPCD2 SASS6 SCLT1 SCN4B SCNN1A SCRIB SDR16C5 SEC13 SEC16A SEC61A1 SEC61G SEM1 SEPTIN4 SERBP1 SERP1 SERPINA2 SET SETSIP SF3B3 SF3B6 SGO1 SGO2 SH2D5 SH3TC2 SHARPIN
SHCBP1 SHD SHE SHMT2 SIAH2 SKA1 SKA3 SKP2 SLC17A9 SLC1A5 SLC22A23 SLC25A13 SLC26A6 SLC31A1 SLC35A2 SLC35D4 SLC35F2 SLC35H1 SLC38A1 SLC39A11 SLC39A7 SLC39A8 SLC46A3 SLC52A1 SLC52A2
SLC5A3 SLC6A7 SLC6A9 SLC75A1 SLC7A11 SLFN11 SLFN13 SMARCA4 SMARCC1 SMARCD3 SMC2 SMC4 SMCO2 SMIM10L1 SMIM31 SMPD1 SMPD4 SMS SND1 SNED1 SNRPA1 SNRPB SNX5 SNX8 SOBP
SP5 SPAG5 SPATA2 SPC24 SPDEF SPDL1 SPICE1 SPIN4 SPINK14 SPINK4 SPSB2 SRI SRP68 SRP72 SRSF8 SRSF9 SSRP1 ST3GAL4 ST6GALNAC1 ST6GALNAC2 STAT5B STEAP1 STEAP1B STIL STIP1
STK31 STK35 STRAP STX19 STYK1 STYXL1 SUV39H1 SYCP2L SYNGR2 SYT10 TAAR1 TAL1 TAPBPL TARS1 TBC1D2 TBC1D31 TBL2 TBX10 TBXT TCF19 TCOF1 TEAD4 TECTA TEDC1 TEDC2
TERT TESK2 TESMIN TFAP2A TFAP2C TFAP4 TFB2M TFF3 TFG TFRC TGFBI TGIF1 TGM2 THOC3 THOP1 TICRR TIGAR TIGD2 TIMCC TIMELESS TIMM8A TIMMDC1 TK1 TKT TLNRD1
TLX3 TM7SF3 TM9SF4 TMCO2 TMED2 TMED3 TMED9 TMEM132C TMEM184B TMEM210 TMEM214 TMEM221 TMEM250 TMEM39A TMEM39B TMEM44 TMEM69 TMEM89 TMPRSS11D TMPRSS7 TNFRSF1A TNFSF12 TNFSF12-TNFSF13 TNIP2 TNNI2
TNPO3 TNRC18 TNRC6C TNS2 TOMM34 TOMM40 TONSL TOP1 TOP2A TOPBP1 TP73 TPBG TPD52L2 TPI1 TPSG1 TPX2 TRAF2 TRAF7 TRAIP TRAP1 TRIM28 TRIM65 TRIM72 TRIML1 TRIML2
TRIP13 TRIT1 TROAP TSHZ2 TTC7A TTI1 TTK TUBA1A TUBA1B TUBA1C TUBB4B TUBG1 TULP3 TXNDC12 TXNDC5 TYMS TYW1 TYW1B UBE2C UBE2S UBE2T UBE2V2 UBE3C UBN1 UGT2B10
UGT2B11 UGT2B15 UGT2B17 UGT2B28 UGT2B4 UGT2B7 UHRF1 UNG UQCC4 UQCRH UQCRHL USP1 USP28 USP31 USP36 USP39 USP5 USP51 UTP14A UTP14C UTP4 VDAC1 VRK1 WBP11 WDHD1
WDR25 WDR4 WDR62 WDR76 WFDC3 WIPI1 WNT3A WNT5B XK XPNPEP1 XPO5 XPO6 XRCC2 XRCC3 XYLB YARS1 YARS2 YBX1 YBX3 YEATS2 YKT6 YRDC YWHAZ ZBED3 ZBTB12
ZBTB47 ZDHHC12 ZDHHC13 ZDHHC15 ZDHHC9 ZFP2 ZFP28 ZFP30 ZFP64 ZFP82 ZFTA ZGRF1 ZIC2 ZMYND19 ZNF25 ZNF282 ZNF329 ZNF341 ZNF354C ZNF367 ZNF383 ZNF384 ZNF454 ZNF569 ZNF582
ZNF583 ZNF598 ZNF7 ZNF707 ZNF853 ZNF879 ZP3 ZSCAN18 ZSCAN26 ZW10 ZWILCH ZWINT ZYG11A
